microRNA set: ubiquitin-dependent protein catabolic process (GO:0006511)
Species: Rattus norvegicus
Database: miEAA, GO Annotations indirect mature

microRNAs (3):
- rno-miR-133a-3p
- rno-miR-199a-5p
- rno-miR-503-5p
